Organism: Xenopus tropicalis
Source: Alliance of Genome Resources disease annotations
Evidence codes: IEA electronic annotation

Associated genes (4):
- cd86 (T-lymphocyte activation antigen CD86): marker via orthology, IEA based on CD86 (Hsa)
- pdcd1 (programmed cell death 1): marker via orthology, IEA based on PDCD1 (Hsa)
- mhc2-daa (major histocompatibility complex, class II, DA alpha): implicated via orthology, IEA based on HLA-DQA1 (Hsa)
- ihh (indian hedgehog): marker via orthology, IEA based on IHH (Hsa)

Disease: intestinal schistosomiasis
A schistosomiasis that involves parasitic infection of the intestine caused by Schistosoma mansoni, Schistosoma intercalatum or Schistosomiasis japonicum. The symptoms include fever, cough, abdominal pain, diarrhea, hepatosplenomegaly, colonic polyposis with bloody diarrhea and eosinophilia.
Identifier: DOID:0050597
Synonyms: intestinal schistosomiases
Parent terms: is a schistosomiasis; is a intestinal disease
